myosin VI head/neck binding
Drosophila melanogaster, Gene Ontology annotations

Binding to the head/neck region of a myosin VI heavy chain.

Identifier: GO:0070855
Parent terms: is a myosin head/neck binding; is a myosin VI heavy chain binding
Aspect: molecular function
Evidence codes: IPI physical interaction

Genes annotated directly (2):
- Acam (Androcam): enables, IPI with jar PMID:16790438
- Cam (Calmodulin): enables, IPI with jar PMID:16790438
